Organism: Caenorhabditis elegans
Source: Gene Ontology annotations
Aspect: biological process
Evidence codes: IMP mutant phenotype

Genes annotated directly (1):
- cni-1 (Protein cornichon homolog 1): involved in, IMP (occurs in AVA) PMID:24094107

GO term: regulation of NMDA receptor activity
Any process that modulates the frequency, rate or extent of N-methyl-D-aspartate selective glutamate receptor activity.
Identifier: GO:2000310
Synonyms: regulation of N-methyl-D-aspartate selective glutamate receptor activity
Parent terms: is a regulation of transmembrane transporter activity; is a regulation of neurotransmitter receptor activity
